Organism: Homo sapiens
Source: Enrichr library ChEA 2022
Set type: target genes near binding peaks of a transcription factor in ChIP experiments
Resource: https://maayanlab.cloud/chea3/

Genes (304):
EP400, TBXA2R, P2RY4, ST8SIA3, MGST1, SACS, SLC16A10, GATA6, C2, MAD2L1BP, TM7SF2, BEX2, PLK4, TEP1, THRSP, LTBP1, PCLO, ABCB11, ANAPC7, MAN2B1, PMFBP1, TLK2, FSHB, KIF22, CCDC73,
GZMB, CRBN, FGB, PCSK1, PSPC1, SNED1, GMFG, GC, VPS33B, TBC1D10B, SHMT1, STARD6, NEUROD2, PRPF8, GALNT6, NRIP3, APLP2, MAGOH, ATP2C1, TRHR, CD300E, AADAC, ELOVL4, SPZ1, PGR,
LMAN1L, MYO7A, TUSC3, VRK1, TNFRSF21, FKRP, CLEC4D, ELOVL2, FGL2, CRISP3, HIVEP1, MRPL27, KLRC2, PES1, WWOX, RASA1, ENPP3, HSPA12A, CPA1, PCDHA1, PLEKHG3, PHF10, CLCA2, MYBPC3, ALPK3,
KIF2A, TTLL1, NXF2, RTN4IP1, RWDD3, TBCC, ASCL1, ATRX, AOC2, PTPRR, TAGLN2, KLRC3, USP9Y, SLITRK6, HELZ, C1QL1, ACOXL, TECTA, HSPB3, SAMSN1, ADM, TULP4, TSC1, IFNA5, CHIC1,
DNAJC2, JUNB, MAPK8, PHACTR4, PMVK, GCHFR, OPN5, BMPR1B, NF1, LIPH, PLCXD3, TCEA1, RNF17, PLG, SPOCK2, BOK, UBE2D2, CDH11, FABP7, CNTF, TRIP4, PDC, ADM2, SERTAD4, POPDC3,
WNT3A, MAG, OSTN, F13A1, CLU, CLEC9A, MEOX2, SCG2, TLR8, GYS2, CASKIN2, DNAJC28, TRIM16, GPA33, FOXM1, RPN1, CPEB3, ZCCHC9, MIB1, RASGRP3, TTC5, CACNA1B, NACA, FGF12, ART5,
SLC16A12, MATN2, ASB8, PKIB, CSPG5, CAPN3, GSTZ1, TACSTD2, LANCL3, JAM3, GSPT1, IL17F, ISYNA1, HSD3B1, FBN1, CHUK, OPRM1, AMBN, AHI1, GPM6A, CPA5, TYRP1, PLAGL1, BAAT, TAF7L,
TAF9, CTPS2, HMMR, PELI1, MRPL16, EPB41L3, SLC7A10, PAX9, PLCB1, BTG3, KBTBD4, CYP2E1, ADAM32, FRAT1, PCDH8, CD99L2, FNTB, UROC1, MPL, IPO4, MS4A7, SYTL5, CCNB1, DPP10, DEK,
KCNAB2, PIP5K1A, KCNA7, GNPDA2, FBL, DOC2A, MFAP4, SERPINI2, SMAD5, GCGR, BTG4, POLD3, DDX3Y, ITGB3BP, UMOD, AGTPBP1, ITGAE, KLRK1, BICD2, LUM, PCYOX1, DTNA, PPFIBP1, RELA, GAD1,
OXR1, PSMD4, HACE1, ARHGAP18, NETO1, NOTCH1, AGBL1, HPS6, SLC8A1, TTR, SERPINB13, TAX1BP1, PIP5K1B, ASGR2, MYO1G, XDH, SLC26A3, KERA, UCHL3, GJB6, HYAL3, ASB14, NEDD8, CHCHD1, LMO2,
MOG, MB, IBSP, EEF1A2, BAG2, MYL2, KLK4, TMEM41B, USP54, BTC, AHRR, SCAMP5, EPHX2, EPC1, MMP10, B3GALT5, STAM, MTPN, HRH4, TMEM40, MUSTN1, VAV1, ZDHHC12, NOL6, TMEM45A,
NUDT1, PCYT1B, EPN3, SLC7A9, CTLA4, SNCB, ARPC1B, XPNPEP1, ELOVL3, GBP5, DUSP13B, ERAL1, GUCA1B, PARK7, VSIG4, ENAM, NR1D1, WNT5B, MID1, DSG3, NSF, SOX11, CPEB4, ELAC2, WNT6,
RAE1, CDON, NUDT7, OSBPL9

Set: HTT 18923047 ChIP-ChIP STHdh Human
Study: PMID:18923047
